# urethral stricture

Organism: Homo sapiens
Source: Rat Genome Database disease ontology annotations
Evidence codes: IAGP association of genotype and phenotype

Narrowing of any part of the URETHRA. It is characterized by decreased urinary stream and often other obstructive voiding symptoms.

Genes annotated directly (4):
- EP300 (EP300 lysine acetyltransferase): IAGP from ClinVar PMID:25741868
- FLNA (filamin A): IAGP from ClinVar PMID:25741868
- SIN3A (SIN3 transcription regulator family member A): IAGP from ClinVar
- TRRAP (transformation/transcription domain associated protein): IAGP from ClinVar

Identifier: DOID:1829
Synonyms: Anterior Urethral Stricture; anterior urethral strictures; Posterior Urethral Stricture; posterior urethral strictures; Urethral Stenoses; urethral stenosis
Parent terms: is a urethral obstruction
